Set: Abnormal Cardiovascular Development MP:0002925
Species: Mus musculus
Database: Enrichr library MGI Mammalian Phenotype Level 4 2024
Set type: genes associated with a phenotype
Resource: http://www.informatics.jax.org/

Genes (26):
- Angptl6 (angiopoietin-like 6)
- Chrd (chordin)
- Dsg2 (desmoglein 2)
- Efnb2 (ephrin B2)
- Eya1 (EYA transcriptional coactivator and phosphatase 1)
- Hacd2 (3-hydroxyacyl-CoA dehydratase 2)
- Ift88 (intraflagellar transport 88)
- Kat7 (K(lysine) acetyltransferase 7)
- Kdm6a (lysine (K)-specific demethylase 6A)
- Tbx1 (T-box 1)
- Med1 (mediator complex subunit 1)
- Phc1 (polyhomeotic 1)
- Rasip1 (Ras interacting protein 1)
- Rere (arginine glutamic acid dipeptide (RE) repeats)
- Sema3d (sema domain, immunoglobulin domain (Ig), short basic domain, secreted, (semaphorin) 3D)
- Six1 (sine oculis-related homeobox 1)
- Smad7 (SMAD family member 7)
- Smg1 (SMG1 nonsense mediated mRNA decay associated PI3K related kinase)
- Tab1 (TGF-beta activated kinase 1/MAP3K7 binding protein 1)
- Tbx18 (T-box18)
- Tbx2 (T-box 2)
- Tbx3 (T-box 3)
- Tgfb2 (transforming growth factor, beta 2)
- Ttn (titin)
- Wasf2 (WASP family, member 2)
- Wrn (Werner syndrome RecQ like helicase)
